Transcription factor: PITX2 (paired like homeodomain 2)
Species: Homo sapiens
Database: ChEA3 tissue library, osteoblast
Content: genes co-expressed with the factor in samples of this tissue

Co-expressed genes (300):
FAM86MP, ZNF454, XPNPEP1, RP11-508N22.9, NECTIN1, AFAP1, TOR1B, ZKSCAN8P1, VCAN, RAB14, AMMECR1L, EN1, ZNF30, CMKLR1, ZIC4, IREB2, GABRB2, CCN2, EDIL3, NHSL2, PARVA, ACTR2, SGPL1, ADAMTS2, TMEM131L,
IGLV5-52, RP11-835E18.4, PAFAH1B1, TMEM117, RP11-19N8.2, DPYSL3, ANKRD61, DESI2, ZNF614, PFN1P6, ZNF45, LUZP1, PRKD3, MFAP3, RTP1, ELOVL5, SLC37A3, SPCS3, LLNLR-285B5.1, ABHD13, RIMKLB, ABLIM1, METTL4, FHAD1, SEC24D,
SCYL2, RP11-585F1.6, KLHL20, CALD1, NDST1, BDNF, PHLDB2, FSTL1, BACE1, BST1, KIF1B, PLK2, ZFP69B, MSH4, RP11-48O20.5, ROR1, ATP2A2, MICAL2, NAP1L3, OTUD4, OCRL, HERC2P10, SSUH2, ZNF778, ZNF582,
ZNF146, PPP1R15B, KPNA3, VCPKMT, PKNOX2, MAN2A1, WDFY1, PCDH19, FOXJ2, IRAK4, FLG, USP14, LL0XNC01-116E7.1, MBLAC2, PAK2, SGMS2, AUTS2, PKDREJ, MTMR6, KRAS, TENM2, HIPK1, RAB7B, ZFHX4, STX12,
BEND7, CR2, EXOG, RP11-426L16.10, OR2C3, RC3H2, SYNJ1, CILK1, LATS1, KBTBD8, AC005077.14, CNN3, GLYAT, PDPK1, DSP, SLC25A36P1, FLRT3, FZD7, TDRD1, PITPNB, PPP2CB, PRICKLE1, ZBTB18, GPR107, RANBP6,
SLC9A6, RP11-490K7.4, SMURF2, RP1-300I2.2, NKAPL, NOD1, SLC7A5, SMC5, ATL1, LTC4S, ABRAXAS2, PDIK1L, FCF1P2, PCSK7, ZHX1, PPP3CB, PRPS1P2, TRMT13, ZNF154, LRP5, FAR1, CD101, SPARC, EIF4G2, WDR82,
INSYN1, FASTKD1, AC087350.1, RP11-87N3.6, RP1-290F12.3, SLAIN2, HSPD1P16, RP1-272E8.1, PPP1R8, NEO1, NPR3, ZNF649, TMEM41A, USP46, WIPF2, GALNT2, ZDHHC17, TMX3, MN1, PTGFRN, CASP3, DAAM1, CALM2, ADSS2, FBXO11,
PALS1, RP11-485M7.1, SEC24B, MFAP5, IPPK, DAGLA, CTTNBP2NL, MTMR9, ELMOD2, ADNP, RP11-288G3.4, PABIR1, ZNF34, SLC38A1, LANCL3, RDX, ZNF134, CDH12P2, CCN1, CTD-2010I16.1, RP11-125F14.2, TFCP2, PABPC4L, SLC7A6, USP2,
RTL6, PAPSS1, GAS2, ZFP1, C21orf140, PLAC8L1, HAPLN1, FAM168B, EOGT, SUCLA2, WWP1, PLEKHG4, MTPN, NFYA, ALKBH8, ZNF300, IDE, C5orf24, TEX56P, ALDH1B1, ZIC1, HTR1F, FZD6, NACAD, PON2,
ELAC1, THUMPD3, TGFB3, TEAD1, OTUD6B, ZNF287, TRAF5, CRHR2, TNFAIP1, IL17RB, INCA1, DAG1, FAN1, IPO8, ZMYND11, RP1-179N16.3, SLC3A2, OSBPL11, STK38, FAM47C, FLNA, WASH4P, ZNF662, DSTNP1, DPP8,
HIVEP1, LEPROTL1, AZIN1, TLCD4-RWDD3, TUBB2A, RWDD4, MAN1A2, SEPTIN2, FHIP2A, TES, SORT1, TGFBR1, GHR, RP11-219A15.1, ZNF416, RP11-1K3.1, ELMO2, UBLCP1, WASF2, HYCC1, ZFP69, MAPK1, SORCS2, ANXA9, RP11-242D8.2,
DACT1, TASOR2, RP3-425C14.6, RP11-959F10.5, MTHFD1L, KMT5B, DHX36, CRY1, RP11-266L9.3, RAF1, SYN1, POFUT1, CCDC47, CD200, WNK3, CCNJ, TMEM167B, KLF6, EXTL2, SSR1, SCAF11, ELOCP19, VCL, ZBED5, ZNF41
